# mirr (mirror)

Organism: Drosophila melanogaster
Source: TFLink, small-scale evidence

Targets (2):
- br (broad): electrophoretic mobility shift assay [REDfly]; PMID 20965965, 22307613
- pip (pipe): electrophoretic mobility shift assay [REDfly]; PMID 20965965, 22307613
